Organism: Homo sapiens
Source: Harmonizome dataset GO Molecular Function Annotations 2025
Set type: molecular function
Association: gene-molecular function associations from curated gene annotations
Measurement: association by literature curation

Genes (8):
AQP11 AQP2 AQP7 AQP9 DAAM2-AS1 AQP10 MINDY4 AQP3

Set: glycerol transmembrane transporter activity
Catalysis of the transfer of glycerol from one side of the membrane to the other. Glycerol is 1,2,3-propanetriol, a sweet, hygroscopic, viscous liquid, widely distributed in nature as a constituent of many lipids. (Gene Ontology, GO_0015168)
Link: http://amigo.geneontology.org/amigo/term/GO:0015168
